Organism: Homo sapiens
Source: Harmonizome dataset COMPARTMENTS Text-mining Protein Localization Evidence Scores
Set type: cellular component
Association: protein-cellular component associations from automated text-mining of biomedical literature
Measurement: association by text-mining

Genes (18):
GZMH METTL3 LYZ ADGRL4 PGLYRP2 PMM2 LMBRD1 ADD1 POLDIP3 C1QBP PRDX1 OAT TXN SAG COX5A CP CTRL MYD88

Set: endospore external encapsulating structure
The structures that lie outside the inner membrane and surround the entire endospore; consists of a peptidoglycan-containing inner layer (the endospore cortex) surrounded by a multilayered proteinaceous coat. An exosporium may be present as an extreme outer layer. (Gene Ontology, GO_0043591)
